Organism: Bos taurus
Source: Gene Ontology annotations
Aspect: biological process
Evidence codes: IEA electronic annotation; ISS sequence or structural similarity

Genes annotated directly (4):
- SBDS (SBDS ribosome maturation factor): involved in, ISS; IEA
- PTPRC (protein tyrosine phosphatase receptor type C): involved in, IEA
- LRRC17 (leucine rich repeat containing 17): involved in, IEA
- LRP5 (LDL receptor related protein 5): involved in, IEA

GO term: bone marrow development
The process whose specific outcome is the progression of the bone marrow over time, from its formation to the mature structure.
Identifier: GO:0048539
Parent terms: is a tissue development; is a hematopoietic or lymphoid organ development; part of bone development
